alpha-1,3-glucan synthase activity
Schizosaccharomyces pombe, Gene Ontology annotations

Catalysis of the reaction: UDP-glucose + [alpha-D-glucosyl-(1,3)]n = UDP + [alpha-D-glucosyl-(1,3)]n+1.

Identifier: GO:0047657
Synonyms: 1,3-alpha-glucan synthase activity; a-1,3-glucan synthase activity
Parent terms: is a UDP-glycosyltransferase activity; is a hexosyltransferase activity
Aspect: molecular function
Evidence codes: IBA biological aspect of ancestor; IEA electronic annotation; IMP mutant phenotype

Genes annotated directly (5):
- mok11 (cell wall alpha-1,3-glucan synthase Mok11): enables, IEA; IBA
- mok14 (spore wall alpha-1,4-glucan synthase, meiotic Mok14): enables, IEA
- mok13 (cell wall alpha-1,3-glucan synthase Mok13): enables, IMP (part of ascospore wall biogenesis) PMID:16420355; IEA; IBA
- mok12 (spore wall alpha-1,3-glucan synthase Mok12): enables, IMP (part of ascospore wall biogenesis) PMID:16420355; IEA; IBA
- ags1 (cell wall alpha-1,3-glucan synthase Ags1): enables, IMP (part of fungal-type cell wall (1->3)-alpha-glucan biosynthetic process) PMID:22891259; IMP (part of primary cell septum biogenesis) PMID:22891259; IEA; IBA
